# regulatory T cell, palatine tonsil.copy

Organism: Homo sapiens
Source: Human Reference Atlas ASCT+B tables
Organ: palatine tonsil.copy

Gene markers (1):
- FOXP3 (forkhead box P3)

Protein markers (3):
- CD3
- CD4 (CD4 molecule)
- Ki67

Located in: tonsil secondary follicle; germinal center; tonsil germinal center
